Organism: Mus musculus
Source: UniBind robust binding sites
Method: ChIP-seq peaks with a well-placed motif match, within 1000 bases of a transcription start site; from most of the collection's experiments

Genes with a site, most supported first (658):
ENSMUSG00000081455, BC106175, Cmpk2, Syt15, Polr3h, Gm49886, ENSMUSG00000097293, Thrap3, Gm45711, Cmtm1, Hsd11b2, ENSMUSG00000111655, Gm20275, Gm15246, Gm37143, Gm4956, ENSMUSG00000094926, Gm38243, Prss40, Gm37335, Snord89, Rnf149, Gm8384, Gm37242, Gm5147,
Clk1, ENSMUSG00000080800, ENSMUSG00000081429, Gm20342, Gm37733, Abcb6, Stk11ip, Gm29187, Gm29519, ENSMUSG00000064696, Snora75, Mir3535, Ugt1a5, Trpm8, Gm7867, Serpinb3b, ENSMUSG00000092948, Gm28358, Gm29359, Rab3gap1, ENSMUSG00000095841, Plekha6, Rbm3-ps, Sell, Gm43440,
Gm24919, Gm37018, Grm1, Gm48721, ENSMUSG00000110889, ENSMUSG00000098818, Mir3473b, Gm47503, Srgn, Gm26479, Gm31763, Gm47516, Egr2, Gstt1, Gm16222, Mcm3ap, Ybey, Gzmm, Slc39a3, Eef2, Mir1191b, Gm40723, Cfap54, ENSMUSG00000094523, Gm48379,
Gm48341, Gm9081, Ppm1h, ENSMUSG00000094650, Cd63, Rdh5, Or6c5c, Or6c213, Limk2, ENSMUSG00000088250, ENSMUSG00000084170, AA413626, 1700042O10Rik, Tmem17, Lncucc1, Mir8100, Tgtp2, Or2y12, Nhp2, Mir3061, Faxdc2, Irgm2, Igtp, 2810021J22Rik, Gm12259,
Tnfrsf13b, Mfap4, Pfas, Cd68, Nlgn2, Tmem256, ENSMUSG00000082338, Mir22, Nsrp1, Supt6, Sdf2, Gm11195, Mmp28, Gm11541, Gm11572, ENSMUSG00000077285, Ghdc, Tmem106a, ENSMUSG00000064702, Arl4d, ENSMUSG00000092641, ENSMUSG00000082487, Gm22743, ENSMUSG00000105413, Gm25362,
Polg2, ENSMUSG00000075437, Myo15b, Dnah17, Gm29513, Gm45925, Cenpo, Ptrhd1, Gm48678, Gm48076, Ttc32, Gm48793, Gm34637, ENSMUSG00000097627, Gm36495, Gm48409, Colec11, Gm48100, Atxn7l1, Gm15901, ENSMUSG00000088966, Gm22220, C87198, Mis18bp1, Gm8358,
1700085C21Rik, Ift43, Gm48564, ENSMUSG00000112999, Gm2721, ENSMUSG00000114181, ENSMUSG00000093173, ENSMUSG00000112991, Zfyve21, Xrcc3, Mir3073a, Mir3073b, Gm17177, Gm49287, Gm2123, Gm47882, ENSMUSG00000095684, Prl8a2, Prl8a9, Gm11360, Prpf4b, ENSMUSG00000113170, Gm48704, Gm47754, Gm47728,
Fgd3, Ogn, ENSMUSG00000091383, ENSMUSG00000106200, Gm47918, Platr25, ENSMUSG00000113459, Gm53045, ENSMUSG00000080966, Gm48567, Gm29502, ENSMUSG00000093334, Arl15, Gm47913, Gm48438, Gm24912, Gm48394, Polr3a, Gm24031, Glt8d1, Spcs1, Gm49180, Or4n4, Trav13n-4, Mir686,
Gm48453, Gm24625, Slc39a14, Gm6997, Mtrf1, ENSMUSG00000093684, Gm49049, Tcstv-ps6, Gm49197, Gm48964, Gm48983, Gm5207, Gm37093, Gm37495, Dock9, Btf3-ps4, Slc1a3, ENSMUSG00000088803, ENSMUSG00000115356, Gm48921, Gm41300, Gm48926, Gm49235, Gm49013, Bop1,
Zfp251, Apol10c-ps, ENSMUSG00000093223, Xpnpep3, St13, L3mbtl2, Tef, Gm17597, Csdc2, Ttll1, Samm50, Mir6958, ENSMUSG00000096784, Ankrd33, Gpr84, Anks3, Dnaaf8, Prm1, Gm26822, ENSMUSG00000076258, Tnfrsf17, Bfar, Pphln1-ps1, Gm18334, Ppil2,
Tmem191, Gm25777, Gm20615, Gm22741, Gm4521, Pigx, Cep19, Tm4sf19, Gm49728, Stxbp5l, Rmp64, Gm49771, Rpl24, Gm28037, Or5ac21, Or5ac22, Arl6, 4930547E14Rik, Nrip1, Gm30790, Rpl21-ps5, ENSMUSG00000095070, ENSMUSG00000116674, Krtap6-2, Erg,
Synj2, Gm7513, Tedc2, ENSMUSG00000096451, ENSMUSG00000098586, Tulp1, Gm49861, Cdkn1a, Gm36199, Pde9a, ENSMUSG00000092557, Gm20483, ENSMUSG00000049832, Mog, Gm20543, Gm49841, Spats1, Bicral, Taf8, Trem1, Yju2, Hdgfl2, Micos13, Rpl36, Gm49927,
ENSMUSG00000117394, ENSMUSG00000094390, Pigf, Cript, Gm50089, Gm7502, Rmc1, Rnf125, ENSMUSG00000109232, Gm50144, Gm41693, Phax, Aldh7a1, ENSMUSG00000117802, Ndst1, Gm6978, Gm2176, Gm50413, Gm50383, Brms1, Dpf2, Gm42067, Gm52998, Vps51, Gm17227,
ENSMUSG00000114220, ENSMUSG00000108947, Olfr1421-ps1, Gm45115, Gm9493, Lipo5, Kif20b, Cpeb3, Zfp518a, ENSMUSG00000084641, Gm50334, H1f11-ps, Gm17203, Gm4242, Olah, Phyh, Taf3, Gm13296, ENSMUSG00000082164, Gm53031, Traf2, Snora17, Snhg7os, Rexo4, Cfap77,
ENSMUSG00000088348, Gm14471, ENSMUSG00000084143, Gm13426, ENSMUSG00000099155, ENSMUSG00000085087, Or12k8, ENSMUSG00000095278, Gm44144, Dync1i2, ENSMUSG00000092851, ENSMUSG00000085387, ENSMUSG00000083291, Zswim2, Or9b2-ps1, Or5j1, Or4x12, Ell3, Mfap1a, Ap4e1, Gm14010, Spdye4c, Gm25704, Gm11644, Gm11743,
Cfap61, ENSMUSG00000086407, Ccn5, Gm25569, Lama5, Hnf4g, Tbl1xr1, Lrrc31, Pik3ca, Gm2011, ENSMUSG00000064904, Gm42840, Gm42513, Selenot, ENSMUSG00000103641, Gm6546, Sptssb, Gm23376, Hdgf, Mettl25b, Msto1, ENSMUSG00000094489, Gm43773, Gm128, Ensa,
Gm43436, ENSMUSG00000081183, Gm43244, Tspan2, Gm43258, Gstm2, Gm26544, Gm43725, ENSMUSG00000106089, Dnase2b, 4930482G09Rik, Gm43833, Lrrc7, Gm43307, Tmem64, ENSMUSG00000089414, Spaca1, ENSMUSG00000087758, Gm25581, Galt, Bspry, Gm11413, Gm12649, ENSMUSG00000094456, Gm12846,
Gm12795, 8030443G20Rik, Gm22497, ENSMUSG00000098491, Ptch2, ENSMUSG00000096280, Cfap57, Gm12861, ENSMUSG00000094494, Hpca, Phactr4, Gm12985, Gm22523, Iffo2, ENSMUSG00000094359, Gm26226, Tmem82, ENSMUSG00000081227, Gm23303, Rbp7, Gm24381, ENSMUSG00000089292, Park7, Acot7, Ssu72,
Gm16008, Gm25982, Gm42445, Asic3, Gm22333, Chpf2, Gm42849, Gm42848, Ppp2r2cos, Gm42430, Gm43837, Gm42645, Gm43415, Sult1b1, Npffr2, Gm25521, Prdm8, ENSMUSG00000098396, Lrcol1, ENSMUSG00000104538, Gm22740, Crybb2, Acads, Sirt4, Prkab1,
Gm37028, Sds, Gm15547, Vps33a, Gm43756, Gm10051, ENSMUSG00000089783, Gm43645, Gm43378, Grid2ip, Gm43398, ENSMUSG00000107112, Gm44121, Cav1, Nrf1, Gm23273, Trbv9, Gm43882, Rpl31-ps7, Gm44072, ENSMUSG00000107609, Gm1070, Chmp3, ENSMUSG00000107406, Gm37969,
ENSMUSG00000107880, Gm43955, ENSMUSG00000106784, Gm44187, Gm43947, Gm24784, Cntn6, Cpne9, Fancd2os, Tamm41, Efcab12, Washc2, 9530062K07Rik, ENSMUSG00000095086, Gm44132, ENSMUSG00000101191, ENSMUSG00000107060, Gm21893, Gm43965, ENSMUSG00000107771, Gm44017, Gm15763, Gm44459, Myadm, Gm7363,
ENSMUSG00000083309, Gm15873, Hspbp1, Zim1, Vmn1r86, ENSMUSG00000108293, Sult2a8, Ccdc9, Sae1, Paf1, Med29, Mrps12, Ech1, Eif3k, Lin37, Rbm42, Fam187b, 1600014C10Rik, Gm37302, Gm44521, Zfp936, Snrnp70, Gm44831, Gm44718, ENSMUSG00000108629,
Fam169b, ENSMUSG00000086628, Gm16171, ENSMUSG00000083774, Gm45144, Crebzf, ENSMUSG00000108826, Rab30, Usp35, Gm16053, Art2b, Chrna10, Or2d3, ENSMUSG00000109406, Gm25924, Cln3, Mvp, Gm45204, ENSMUSG00000108479, Htra1, Scart2, ENSMUSG00000088542, Gm25370, Tnfrsf26, Gm7397,
ENSMUSG00000109566, Grk1, Defa-ps10, ENSMUSG00000110153, Gm5345, Gm45576, Gm45445, Jak3, Zfp961, ENSMUSG00000083922, Gm45435, Rtbdn, Trir, Gm25506, Zfp791, ENSMUSG00000064758, Cdh5, Rpl10-ps2, ENSMUSG00000097773, Fsaf1, Gnpat, Gm48141, Ilf3, ENSMUSG00000111446, 1810064F22Rik,
Gm19640, Gm7244, Or8b51, Gm49385, Or10d1b, Or10d5j, ENSMUSG00000093745, Gm22540, Gm39329, Nxpe1-ps, Man2c1os, Gm24615, Gm27203, ENSMUSG00000110856, Gm17477, Gm5368, Gm47147, Gm5621, Hyal3, Naa80, Gm38134, Gpx1, Gm37401, Gm37678, Fam240a,
Gm47950, Gpd1l, Scn10a, ENSMUSG00000110863, ENSMUSG00000092042, Gm35549, Lztfl1, Gm14331, ENSMUSG00000088211, Gm6787, Rpl3-ps1, ENSMUSG00000065813, Gm6023, Akap17b, Gm24809, Gm5135, Gm6480, ENSMUSG00000081439, Fmr1nb, Fam50a, Vbp1, 1700010D01Rik, Gm14800, ENSMUSG00000084197, Gm14898,
ENSMUSG00000083818, Gm6215, Gm15025, Slc25a53, Gm15266, Gm15153, Gm15176, Gm15175

Transcription factor: Gli2 (GLI-Kruppel family member GLI2)
